Organism: Mus musculus
Source: Enrichr library Allen Brain Atlas
Set type: genes expressed above or below the brain average in a brain structure
Resource: http://www.brain-map.org/

Up-regulated or higher (301):
Aasdh Abcb10 Acadsb Acsl4 Acvrl1 Adam30 Adap2 Adgrg7 Agtr2 Aktip Alpk2 Als2 Ankrd22 Ankrd53 Aoc2 Apob Arfip1 Arg2 Arhgap5 Arl13a Asb17 Asph Atad2b Atf1 Atg2a
B3gnt5 Baz2b Best1 Bpifb2 Brms1 Btg1 C12ORF45 C12ORF65 C14ORF39 C17ORF99 C19ORF24 C19ORF45 C19ORF57 C1ORF100 C1ORF158 C20ORF173 C3ORF20 C5ORF47 C7ORF55 C8ORF82 C9ORF9 Ca7 Cables2 Cabyr Casq2
Catsper2 Cbln3 Ccdc14 Cdh15 Ces4a Cgrrf1 Chchd7 Chd7 Chml Chn2 Chst2 Chtf18 CLCA4 Cldn14 Cnot2 Col18a1 Cxxc4 Ddo Ddt Dipk1c Dnaaf19 Dok3 Dtna Efhc2 Elf4
En2 Enpp6 Epha2 Erbb3 Erbin Erc1 Erich1 Esrp2 Esrrb Esrrg Etfrf1 Exph5 F9 Fam107a Fam3b Fam91a1 Fbxo24 Fbxo40 Fbxo5 Fcgbp Fcmr Fer1l5 Ffar2 Fgf18 Fkbp7
Foxa2 Foxp3 Frat2 Gbgt1 Gen1 Gfer Gltpd2 Glud1 Gng13 Golim4 Gp2 Gpr139 Gpr141 Gpr39 Gpr68 Gsx2 Gtsf1 Gucy2f H2aj Hacd1 Has1 Has3 Hccs Hey2 Hhatl
Higd1b Hmcn1 Hnf1a Icmt Il12rb2 Il17re Inhbb Ino80c Ints2 Iqcf5 Itgb1bp1 Itgb1bp2 Itgb3bp Jpt2 Kank4 Kazald1 Kirrel1 Klf11 Klk10 KRTAP13-2 Kyat3 Large2 Lhfpl3 Lhx1 LOC100132146
LOC101928991 Lrrc1 Ly6d Ly6g6d Lypd4 Mad2l1bp Map7d3 Marchf9 Marveld3 Mmp24 Mmp20 Mocos Mpzl1 Mrgprd Mtnr1b Myo1d Mysm1 Naa30 Ndufs6 Nectin4 Neurod1 Nog Nop10 Nprl3 Nr0b2
Nsl1 Nup210l Nup37 Ofd1 Ogdhl Ogg1 Olfm4 Or4e2 Or51b6 Or8i2 Pabir2 Pard6a Patl1 Pbx1 Pcdhb11 Pcdhgb2 Pcgf5 Pcp2 Pcyt1a Pde12 Pde6h Pgm3 Pigm Pigx Plaat1
Plekha8 Polg2 Ppig Prkx Prox2 Prss41 Pstpip2 Ptgfr Pygl Qrsl1 Rab38 Rac2 Rbak Rccd1 Pan2 Renbp Rftn2 Rhbg Riiad1 Rilp Rnf128 Rp1l1 Rpgrip1l S1pr2 Sacm1l
Saxo6 Scarf1 Scnm1 Serpina9 Serpini2 Sgpp2 Shroom4 Slc10a1 Slc16a8 Slc25a13 Slc25a46 Slc26a1 Slc30a4 Slc30a5 Slc38a9 Rft1 Slc5a2 Slc9a2 Slc9a3 Smc1a Sox14 Spata22 Spatc1 Spesp1 Spry4
Stard9 Steap4 Stk17b Stk24 Stk36 Sun5 Tacr2 Taf12 Taf4b Taf7l Tatdn3 Tchhl1 Thoc1 Timm8a1 Timp4 Tmem128 Tmem41a Tnfsf13b Tomm40l Trim14 Trim47 Trpc3 Ttf2 Ttll5 Uaca
Ubtd1 Ugt8a Unc13d Unc45b Upf3b Vgll1 Blm Vwc2 Wdr54 Wdr59 Wwtr1 Xpo4 Yod1 Zbbx Zbtb8os Zcwpw1 Zcwpw2 Zdhhc1 Zfp30 Zfp36l2 Zfp62 Zkscan2 ZNF449 ZNF454 ZNF585A
Zpbp

Down-regulated or lower (300):
Mycbpap Ano2 Zmym3 Cartpt Oprm1 Spcs2 Slc23a1 Fblim1 Usp11 Ifnar1 Gpi1 Farp2 Nop56 Fbxl16 Nme3 Nectin2 Ldha Dkk3 Mcfd2 Ddx39b Ripply3 Herc1 Bcl3 Grm7 Shisa9
Olfm2 Rxfp3 Fermt2 Bdnf Cntn4 Hgfac Dpf1 Galr1 Fndc3a Dtx3 Fmo1 Cadm1 Nadsyn1 Ttc14 Necab2 Commd10 Enpp3 P2ry12 Senp7 Dbr1 Fxyd7 C5ORF30 Pja1 Dmwd Ciao3
Pth2r Prrc2b Ilkap Pde4b Trpc4 Tmem45b Dynll1 Kcnj2 Or4m1 Srebf2 Rcn1 Vps11 Galnt14 Fah Il1rapl1 Htr1a S100a10 Stx1a Fbxo25 Slc24a3 LOC728392 CLEC18B Synpr Psme1 Cdc14a
Tmem59 Cbln2 Ltf Bhlhb9 Arhgap4 Adora3 Ly6h Cacna1e Cxadr Wsb1 Cdkn2c Stard3nl Kcnk2 Pam Cish Galntl6 Cnmd Pcdhga12 Slc8a1 Timp2 Pcyox1 Tlr9 Lrfn5 Lratd1 Tcea2
Zdbf2 Tsen34 OR13C8 Dcaf7 Asb4 Uqcrc1 Prr12 Vat1l Nucb2 Ca8 A4galt Ptpro Nxph1 Kcna5 Eya2 Gpx3 Npas1 Mboat7 Cntn5 Cmas Sft2d2 Ap2a2 Smurf1 Crhbp ZNF780A
Pdlim7 Adamts15 Srsf3 Ptprn Fancl Calhm5 Ica1l Fcgr2b Npy1r Znrf1 Adcy6 Rnf186 Zfp263 Ppp1r1a Snx3 Rpl5 Enox1 Atf7 Hsf2 Scn3b Sgsm2 Dmtf1 Copz1 Sema5a Eef1b2
Ankrd10 Cpsf2 Uggt2 Nck2 Rsu1 Rpl14 Gap43 Hpca Pde1a Egr1 Cd1d1 Map2k4 Awat2 Vkorc1 Sspn Sltm Ccne2 Pgrmc1 Il4 Tgfb1i1 Matk Flot2 Col6a2 Vgf Gnb2
Tapbpl Pak3 Tnfsf13 Astn1 Ppp1r14c Gfra3 Sinhcaf Fancb Prkar2b Camk2a Sub1 S100pbp Rbbp9 Lrpap1 Kif15 Pabpn1 Uhrf1 Pld3 Casd1 Cntnap2 Erp27 C1qtnf6 B3galnt1 Wdr74 Atp8a1
Mrpl50 Gramd1a Bspry Lsm10 Vwa5a Gpr85 Col25a1 Sh3pxd2b Slc25a32 Donson Plac1 Cacna2d1 Psmb8 Snca Mtif2 Cryl1 L1cam Igfbpl1 Aarsd1 Fosl2 Arhgdia Gabra2 Slc44a3 Tmem79 Lrrc45
Rpl3l Slc22a17 Eif4enif1 Ube2k Prelid1 Cyb561d2 Kdm4b Plpp2 Foxl1 Prkacb Mtmr10 Ncapg Npy Cdh13 Gps1 Psd Rcc1l Avpr1a Parvg Aldob Copz2 Chuk Med7 Atp6ap1 Erp44
Pcdh18 Hprt1 Rpl30 Bik Rlbp1 Ppih Rasgrp2 Chmp2a Ptp4a3 Rps27a Eif3h Hnrnpd Dbnl Usp19 Gng2 Prickle2 Atg9b Lipc Cpne5 Vps54 Thumpd1 Erc2 CYP3A5 Nek8 Rps25
Rps23 Mbl2 Susd2 Disp3 Arl6 Msl1 Acp2 Itm2c Trp53bp1 Pamr1 Rpf2 Mospd3 Trim27 Egfl7 Dpysl2 Pfdn5 Chrna2 Cdh11 Dhx30 Hap1 Zwint Lctl Utp18 Syn2 Dapk1

Gene set: anterior part of Int
